microRNA set: NONHSAG050800
Species: Homo sapiens
Database: miEAA, NPInter mature

microRNAs (10):
hsa-miR-142-3p, hsa-miR-340-5p, hsa-miR-378a-5p, hsa-miR-378b, hsa-miR-378c, hsa-miR-378i, hsa-miR-422a, hsa-miR-506-3p, hsa-miR-5590-3p, hsa-miR-6835-3p
